Organism: Mus musculus
Source: miEAA, GO Annotations indirect mature

microRNAs (21):
mmu-miR-1981-5p, mmu-miR-691, mmu-miR-150-5p, mmu-miR-1199-5p, mmu-miR-3110-5p, mmu-miR-200b-3p, mmu-miR-3083-5p, mmu-miR-574-5p, mmu-miR-1896, mmu-miR-340-5p, mmu-miR-3085-3p, mmu-miR-3094-5p, mmu-miR-1971, mmu-miR-129-2-3p, mmu-miR-5127, mmu-miR-129-1-3p, mmu-miR-3064-5p, mmu-miR-5125, mmu-miR-200a-3p, mmu-miR-3074-5p, mmu-miR-3473b

microRNA set: detection of mechanical stimulus (GO:0050982)
